Organism: Danio rerio
Source: FishEnrichr library Phenotype GeneRIF
Set type: genes linked to the term through PubMed papers that mention both

Genes (11):
calr dusp6 isl1a kdm6ba kdm6bb nkx2-5 nkx2.7 notch1a serpine1 tbx5a tp53

Gene list: ventricular myocardium
